Organism: Caenorhabditis elegans
Source: Gene Ontology annotations
Aspect: cellular component
Evidence codes: IDA direct assay

Genes annotated directly (1):
- ccep-290 (uncharacterized protein): located in, IDA PMID:25961505

GO term: central cylinder
A scaffolding structure present within the inner region of the ciliary transition zone. The central cylinder lies between the outer doublet and inner singlet microtubules.
Identifier: GO:1990805
Parent terms: is a cellular anatomical structure; part of ciliary transition zone
